BISPHENOL A DIGLYCIDYL ETHER CTD 00000976
Homo sapiens, Enrichr library DSigDB

Set type: genes related to a drug: targets, kinase assay hits, perturbation signatures and literature links
Resource: http://tanlab.ucdenver.edu/DSigDB/DSigDBv1.0/

Genes (34):
- ADIPOQ (adiponectin, C1Q and collagen domain containing)
- AR (androgen receptor)
- BAX (BCL2 associated X, apoptosis regulator)
- BCL2 (BCL2 apoptosis regulator)
- BID (BH3 interacting domain death agonist)
- CASP3 (caspase 3)
- CAV1 (caveolin 1)
- CAV2 (caveolin 2)
- CCL2 (C-C motif chemokine ligand 2)
- CYP19A1 (cytochrome P450 family 19 subfamily A member 1)
- DIABLO (diablo IAP-binding mitochondrial protein)
- DLK1 (delta like non-canonical Notch ligand 1)
- ESR1 (estrogen receptor 1)
- FABP4 (fatty acid binding protein 4)
- HSPB1 (heat shock protein family B (small) member 1)
- KDR (kinase insert domain receptor)
- LPL (lipoprotein lipase)
- MAPK1 (mitogen-activated protein kinase 1)
- MAPK3 (mitogen-activated protein kinase 3)
- MAPT (microtubule associated protein tau)
- NFE2L2 (NFE2 like bZIP transcription factor 2)
- NPHS1 (NPHS1 adhesion molecule, nephrin)
- NR1I2 (nuclear receptor subfamily 1 group I member 2)
- NR1I3 (nuclear receptor subfamily 1 group I member 3)
- NR3C1 (nuclear receptor subfamily 3 group C member 1)
- PIK3R1 (phosphoinositide-3-kinase regulatory subunit 1)
- PPARG (peroxisome proliferator activated receptor gamma)
- PRODH (proline dehydrogenase 1)
- PTEN (phosphatase and tensin homolog)
- PTGS2 (prostaglandin-endoperoxide synthase 2)
- RARB (retinoic acid receptor beta)
- RELA (RELA proto-oncogene, NF-kB subunit)
- TDP1 (tyrosyl-DNA phosphodiesterase 1)
- VEGFA (vascular endothelial growth factor A)
